# regulation of double-strand break repair (GO:2000779)

Organism: Drosophila melanogaster
Source: FlyEnrichr library GO Biological Process GeneRIF
Set type: genes linked to the term through PubMed papers that mention both

Genes (9):
CycG mei-41 Hus1-like tefu spn-B Ddx1 Fancm spn-A WRNexo
